CGGBP1 (CGG triplet repeat binding protein 1)
Homo sapiens, ChEA3 tissue library, brain

Content: genes co-expressed with the factor in samples of this tissue

Co-expressed genes (300):
EIF4G2, SLC38A2, RNF38, MEX3C, CD164, XPO1, TRIB2, CTNNB1, TMED7, GTF2IP4, YWHAQ, BZW1, HMGCS1, SPRY2, SP3, SEPTIN7, TMBIM6, SUB1, ZKSCAN8, CTNND1, CANX, CALU, TM9SF3, IBTK, SALL2,
ARL6IP1, YWHAZ, SCARB2, DDX17, CEP170, RHOJ, MORF4L2, CAND1, ZMYM2, LAPTM4A, TAB2, CDC42, GNG2, ROBO1, TEAD1, BNIP3L, PFN2, ITPRID2, NRP2, DDX3X, NCKAP1, SEPTIN2, SCYL2, HSPA13, EXOC5,
TWF1, IGSF3, ADAM9, TCF12, HIF1A, SEL1L, UBE2H, ETV5, TNPO1, FBXO30, CPD, MIB1, TOP2B, FABP7, NOTCH2, ACTR3, OGT, RAP2A, SLC35A5, GNAI3, CLIC4, PGAP1, GOLT1B, TMEM64, ETV1,
MATR3, FEM1B, KBTBD2, IPO7, DUSP6, CA12, SESN3, AP1G1, TMED10, MTSS1, EDEM3, TMEM9B, NCOA4, DLG5, COPB1, AGPS, RPS3A, FAT1, ARL5B, TMEM263, FNBP1L, EIF4B, CYCSP43, OR7A3P, OR2W5,
RAB10, ADAR, CAPZA2, RAB31, SPRY4, RGMB, LAMC1, ADAM10, ADGRL4, DDX5, CH507-216K13.1, MEST, KCTD12, PTPRG, LIFR, UGP2, ACTB, SDCBP, DHX15, WDR6, TMEM167A, AFF4, ALDH9A1, UBA1, XPR1,
DIP2B, PGM3, FAM199X, ADAMTS3, SEMA6A, RTL6, MAT2A, XPOT, RCAN1, DLD, UBL3, CUL4B, MORF4L1, TP53INP1, CCNG2, MT-CYB, NREP, ITGAV, STMN1, NUFIP2, CAP1, SLC71A1, GJA1, SOS2, SOX9,
CORO2B, SF3B1, RAB18, DVL3, MAML2, MTPN, CORO1C, MMP16, TNKS2, MGAT5, CDC50A, ATF2, CKAP5, POLR2B, SPRY1, PJA2, ARF4, CD46, RFX3, PPP2CB, HSPA8, NYNRIN, ARMCX2, UBA3, YPEL5,
GNB4, MAGT1, LVRN, SCD, CCNG1, DPYSL3, SPARC, FBXO11, TMEM47, PHLDA1, RP11-572P18.1, RC3H2, ZC3H11A, ETV4, FNDC3B, ABI2, STT3A, ZFYVE1, NPAS3, ADO, SELENON, CPNE8, ALK, HIGD1A, IL6ST,
PICALM, EEF1G, SEC22B, TUBB, MAP4K3, TSSK5P, SLC1A3, RNF182, PRKAR1A, TEP1, RBM27, MED21, DDX6, GPBP1, TAOK1, SACS, RIMKLB, TTC3, COPS2, RPL39, SEPTIN11, HEG1, KITLG, NECAP1, FZD3,
AP5M1, ELOVL5, H1-0, MAP3K1, ITGB5, CDK6, SMIM30, NLGN4X, LDHB, OSBP, SH3PXD2B, WDFY1, SNTB1, SPATA6, USP9X, LRRN3, DNAJA1, FAR1, NEK6, USP47, MED13, ZNF436, SRGAP2C, DCHS1, CASD1,
ACLY, TRIP12, B3GALT1, KLF12, TMED5, EMC2, CSNK1A1, SEMA6D, POGK, ANXA2, FBXO3, P4HA1, UBC, ELK3, SLC26A2, FSTL1, BPNT2, TASOR, ARHGAP31, CHST3, CRIM1, GPD2, NUP98, SEC23A, RAD21,
PTPRZ1, PTP4A1, RALGAPB, KDM3B, HACD3, GSK3B, UBE2E1, AHCTF1, QKI, MAPK8, PANK3, SEL1L3, ZNF704, DUSP4, ABCD3, MCFD2, DCTN4, AP3M1, SH3BP4, SPIN1, RAB5A, GLIS3, ACSL3, FKBP9, GPM6B
